Organism: Homo sapiens
Source: miEAA, miRWalk GO mature

microRNAs (23):
hsa-miR-203a-3p hsa-miR-149-5p hsa-miR-1301-3p hsa-miR-708-5p hsa-miR-93-5p hsa-miR-26b-5p hsa-miR-374b-5p hsa-miR-423-3p hsa-miR-542-3p hsa-miR-24-3p hsa-miR-122-5p hsa-miR-378a-3p hsa-miR-425-5p hsa-miR-16-5p hsa-miR-10a-5p hsa-let-7b-5p hsa-miR-335-5p hsa-miR-218-5p hsa-miR-30c-5p hsa-let-7d-5p hsa-miR-101-3p hsa-miR-484 hsa-miR-1226-3p

microRNA set: GO0050897 cobalt ion binding
